# CCR3 chemokine receptor binding

Organism: Gallus gallus
Source: Gene Ontology annotations
Aspect: molecular function
Evidence codes: IEA electronic annotation

Binding to a CCR3 chemokine receptor.

Genes annotated directly (1):
- NARS (asparaginyl-tRNA synthetase): enables, IEA

Identifier: GO:0031728
Synonyms: eosinophil eotaxin receptor binding
Parent terms: is a CCR chemokine receptor binding
